Organism: Xenopus tropicalis
Source: Gene Ontology annotations
Aspect: biological process
Evidence codes: IBA biological aspect of ancestor; IEA electronic annotation; ISS sequence or structural similarity

Genes annotated directly (2):
- foxc1 (forkhead box C1): acts upstream of or within, ISS
- grhl2 (grainyhead like transcription factor 2): acts upstream of or within, ISS

Genes annotated directly: acts upstream of or within, IEA (123):
cdh6, vcan, LOC105946888, parvg, pcdh12, itga5, mxra8, postn, cdhr1, dsg2, ctnnb1, cdh2, pcdhga3, cdh24, itgae, ctnna2, madcam1, rpsa, fat3, cdh8, lama5, dsc3, cdh15, ctnna3, LOC101730532,
itga9, pcdh8l, lama4, cdh17, hapln1, cdh22, hapln3, nectin3, cdh9, kitlg, cdh11, pcdhgb2, tln2, itga3, celsr2, stab1, LOC116410282, itga2b, pcdh15, pcdha6, parva, acan, comp, bcan, cdh20,
thbs4, lama1, thbs3, celsr1, lyve1, cdh18, lmln, fat1, dchs2, cdh10, ncan, sell, itgax, selp, f11r, LOC100485160, hapln2, thbs2, cdh3, itga4, itga1, itga2b.2, thy1, itga2, nfasc,
itga7, bmp7, cdh7, jup, pcdha8, jam3, pcdha5, cdh5, LOC101735096, ctnna1, LOC116407803, itgal, itga11, itga8, nectin4, cdh4, cdh13, LOC105946889, tnfaip6, lama2, itga6, cdh12, itgav, itgad, hapln4,
pcdh8.2, cirop, dsg1, celsr3, pcdh8, parvb, ctnnal1, nrcam, cdhr2, LOC100492690, stab2, cdh26, cd34, lama3, dchs1, ncam1, itga10, ncam2, cdh16, cdh1, cdh19, tln1, thbs1

Genes annotated directly: acts upstream of or within, IEA | involved in, IBA (46):
cd44, cdh23, cdhr4, fat2, fat4, LOC100489479, LOC100493106, LOC100493274, LOC100493356, LOC100493382, LOC100493445, LOC100493596, LOC100494743, LOC100494903, LOC100494953, LOC101731401, LOC101731450, LOC101732109, LOC101734529, LOC101734597, LOC101734705, LOC105946857, LOC105946883, LOC105946884, LOC105946895,
LOC108644500, LOC108646195, LOC108646236, LOC108646238, LOC116409533, ninj1, ninj2, pcdh1, pcdh10, pcdh11x, pcdh17, pcdh18, pcdh19, pcdh20, pcdh7, pcdh9, pcdha13, pcdhac2, pcdhga11, pcdhgc4, vcl

Genes annotated directly: involved in, IBA (44):
- ambn (ameloblastin)
- anxa2 (annexin A2)
- anxa9 (annexin A9)
- ccn1 (cellular communication network factor 1)
- ccn1l (cellular communication network factor 1 like)
- ccn2 (cellular communication network factor 2)
- ccn3 (cellular communication network factor 3)
- ccn4 (cellular communication network factor 4)
- ccn5 (cellular communication network factor 5)
- ccn6 (cellular communication network factor 6)
- cldn11 (claudin 11 (oligodendrocyte transmembrane protein))
- cldn3 (claudin 3)
- ctgfl (connective tissue growth factor-like)
- fes (FES proto-oncogene, tyrosine kinase)
- gpnmb (glycoprotein nmb)
- LOC100486156 (sialic acid-binding Ig-like lectin 12)
- LOC100493517 (sialic acid-binding Ig-like lectin 10)
- LOC100493728 (serine/threonine-protein kinase N1-like)
- LOC101730610 (sialic acid-binding Ig-like lectin 12)
- LOC101731998 (sialic acid-binding Ig-like lectin 16)
- LOC101732718 (sialic acid-binding Ig-like lectin 13)
- LOC101733090 (sialic acid-binding Ig-like lectin 13)
- LOC101733947
- LOC101734328 (serine/threonine-protein kinase N1)
- LOC105947862 (sialic acid-binding Ig-like lectin 12)
- LOC105947864 (sialic acid-binding Ig-like lectin 16)
- LOC108647353 (cAMP-dependent protein kinase catalytic subunit gamma-like)
- LOC108648058 (sialic acid-binding Ig-like lectin 12)
- LOC108648321 (serine/threonine-protein kinase N1-like)
- LOC116407785 (serine/threonine-protein kinase N2-like)
- LOC116408593 (serine/threonine-protein kinase N1-like)
- LOC116412389 (sialic acid-binding Ig-like lectin 13)
- LOC116412390 (sialic acid-binding Ig-like lectin 12)
- LOC116412391 (sialic acid-binding Ig-like lectin 12)
- mag (myelin associated glycoprotein)
- pard3
- pard3b
- prkx (protein kinase cAMP-dependent X-linked catalytic subunit)
- siglecl1 (siglec-like 1)
- siglecl2 (sialic acid binding Ig-like lectin like 2)
- spon1 (spondin 1, extracellular matrix protein)
- spon2 (spondin 2, extracellular matrix protein)
- src (SRC proto-oncogene, non-receptor tyrosine kinase)
- XB5961956 (uncharacterized XB5961956)

Further genes annotated to more specific terms (214):
amigo2, lingo1, tgfbi, coro2b, lrrc4, lrrc4c, LOC101732140, itgbl1, LOC101733157, tenm3, pxn, clstn1, cspg4, kirrel1, hpse, vwf, amigo3, itgb8, muc4, plekha7, fn1, tjp3, jam2, cldn2, alcam,
sned1, cntn2, robo4, LOC116408571, boc, pkp2, megf6, robo1, itgb2, pkp4, LOC101733369, itgb4, mdga2, scarf1, tjp2, cadm4, dner, muc4l.2, chl1, nid2, cntn5, LOC100498645, cldn1, amigo1, lamb3,
afdn, igdcc4, cxadr, fga, fgb, fgl1b, pkp3, nptn, nectin1, tecta, nexn, cadm2, l1cam, plpp3, scrib, ctnnd2, ret, fblim1, lrrc1, vwa2, mpz, vsig10, bcam, cntn1, robo3,
msln, bsg, opcml, dlk1, frem3, robo2, nid1, vsig10l2, fermt1, podxl2, itgb6, pkp1, nectin1l1, dscam, frem1l, LOC101733470, LOC100494394, tjp1, itgb1, arvcf, epdr1, megf10, LOC116411092, astn2, LOC108645188,
neo1, LOC116410963, cspg4b, LOC108645831, nectin1l2.3, iglon5, erbin, LOC100498542, dll1, hspg2, LOC105945759, selplg, lims1, ntm, itgb3, LOC105946696, LOC100493418, lrrc7, tmem47, clstn2, dlg1, nlgn3, flrt3, nectin1l2, fras1,
frem2, LOC116410227, mcam, nectin2, ctnnd1, LOC100491937, vtn, mdga1, sdk2, LOC116412429, ccdc141, otoa, ilk, elfn1, LOC101734126, scarf2, cntn4, muc4.2, popdc1, tgfb1i1, igsf9, crb2, tenm2, LOC116412101, LOC100498521,
adgrl3, LOC116408943, fermt3, LOC100485319, cd99, LOC101731551, lamb1, dcc, pecam1, fermt2, esam, dscaml1, lamb4, XB5969698, LOC116407722, cdhr3, elfn2, srpx2, negr1, dll3, igsf5, vezt, fgl1a, LOC100485083, cdon,
nphs1, kirrel3, nectin1l2.2, igdcc3, dlg4, igsf11, strc, cadm1, bcl2l11, itgb5, LOC116412375, LOC101731739, perp, cdhr5, lrrc4b, dlg2, megf11, XB5962542, lpp, clstn3, cadm3, icam5, astn1, nhsl1, tenm1,
frem1, myot, kirrel2, LOC116408944, itgb7, ptprs, fgg, sorbs1, ntn4, tenm4, dll4, igsf9b, mpzl2, LOC108647602

GO term: cell adhesion
The attachment of a cell, either to another cell or to an underlying substrate such as the extracellular matrix, via cell adhesion molecules.
Identifier: GO:0007155
Parent terms: is a cellular process
Child terms with annotated genes: cell-substrate adhesion (80); cell adhesion mediated by integrin (10); cell-cell adhesion (292)
